xylitol metabolic process
Homo sapiens, Gene Ontology annotations

The chemical reactions and pathways involving xylitol, a five-carbon sugar alcohol derived from xylose by reduction of the carbonyl group. It is as sweet as sucrose and is used as a noncariogenic sweetner and as a sugar substitute in diabetic diets.

Identifier: GO:0051164
Synonyms: xylitol metabolism
Parent terms: is a pentitol metabolic process
Child terms with annotated genes: xylitol catabolic process (1)
Aspect: biological process
Evidence codes: IDA direct assay

Genes annotated directly (1):
- SORD (sorbitol dehydrogenase): involved in, IDA PMID:3365415
